GO term: structural constituent of synapse
Species: Homo sapiens
Database: Gene Ontology annotations
Description: The action of a molecule that contributes to the structural integrity of a synapse.
Identifier: GO:0098918
Parent terms: is a structural molecule activity
Child terms with annotated genes: structural constituent of presynaptic active zone (7); structural constituent of presynapse (2); structural constituent of postsynapse (25)
Aspect: molecular function
Evidence codes: IBA biological aspect of ancestor

Genes annotated directly (1):
- SPTBN2 (spectrin beta, non-erythrocytic 2): enables, IBA

Further genes annotated to more specific terms (32):
ACTB, ACTBL2, ACTG1, ACTL8, ACTN1, ACTN2, BSN, DBNL, DLG1, DLG2, DLG3, DLG4, ERC1, ERC2, GIT1, INA, NEFH, NEFL, PCLO, PLS3, POTEE, POTEF, POTEI, POTEJ, POTEKP,
PPFIA2, RAPSN, RIMS1, RIMS2, RIMS3, SHANK1, TANC2
